Disease: Penetrating Eye Injuries
Species: Mus musculus
Database: Rat Genome Database disease ontology annotations
Description: Deeply perforating or puncturing type intraocular injuries.
Identifier: DOID:9002560
Synonyms: Penetrating Eye Injury
Parent terms: is a Penetrating Wounds; is a Eye Injuries
Evidence codes: IEP expression pattern; ISO sequence orthology

Genes annotated directly (3):
- Fgf2 (fibroblast growth factor 2): IEP PMID:9268592
- Neo1 (neogenin): ISO PMID:21887516
- Rgma (repulsive guidance molecule family member A): ISO PMID:21887516
